Pathway: Activation of BIM and translocation to mitochondria
Species: Rattus norvegicus
Database: Reactome, Enrichment Map gene sets
Identifier: 10184375
Note: members projected from human orthologs

Genes (3):
- Bcl2l11 (Bcl2-like 11)
- Dynll1 (dynein light chain LC8-type 1)
- Mapk8 (mitogen-activated protein kinase 8)
